M059K
Homo sapiens, Harmonizome dataset CCLE Cell Line Gene Expression Profiles

disease: malignant glioblastoma; glioma (Cell Line Ontology, CLO_0007446)

Set type: cell line
Association: gene-cell line associations by differential expression of gene across cell lines
Measurement: gene expression by microarray

High expression (191):
LOC100506731, RPS6KA2, NREP, TLL1, MC5R, HAPLN1, CTAGE1, PCDHB13, EDIL3, NPPB, SPANXA2-OT1, GABRB1, PCDHB12, ULBP2, RAB9BP1, RIC8A, SC5D, DIAPH3, PSG4, CDH8, MAGEC3, KIRREL3, TRAM2, NGF, LOC645188,
GNAT3, PPME1, BEND6, MAGEA10, LOC100507165, FLRT2, ADAM21, NKX2-5, TCP11L1, FHL1, VENTXP1, AMPH, LOC100506929, PCLO, PCDHB17P, SPDL1, PURB, TPM1, PDE1C, CCNH, LINC00317, GABRA4, RPF2, FERMT2, FITM2,
SUPT3H, TUBB, CFAP58, DNAH11, WHR1, HCG18, OXTR, GRIK1-AS2, RGS7, ACTG2, KHDC1, KPNA3, CDK7, GABRA3, ZNF35, LSM11, GINM1, DYNLT1, PRIM2, TRAV23DV6, ATG5, FOXC2, BDNF, GLIS1, ELL2,
CARMN, L3HYPDH, PLA2G5, ATP6V0E1, DAGLB, CCDC85A, KRTAP4-8, CD36, PGF, KATNAL1, PSG2, ZNF300P1, LINC00301, SZRD1, SEPTIN7P2, SMIM13, FAM218A, LIN7B, JAZF1, ZFAND3, ASB5, QKI, FBXO9, DMRTA2, RP1,
PCDHB7, SRP19, YIPF5, ANKS1B, SGCD, ARL10, FAM133A, LIN37, COX7B2, RTL3, TMCO4, SHC3, C6orf89, ANKRD30B, KCTD20, ILK, MGC45800, ODAD2, NEXN-AS1, ARB2A, TOR1B, MBLAC1, PXDC1, MTCH1, CD2BP2,
FBXL17, CSNK2B, BEX1, DIRC3, FOXN3, SNORD114-3, TAGLN, OGFRL1, PFDN6, PHTF2, CSRP1, INHBA, PRDM7, COMMD10, MDGA1, SAR1B, PCDHB8, NEGR1, RNF115, TTPAL, EPB41L4B, BDNF-AS, BTN2A1, PCDHB3, HPS5,
RING1, STC2, PCDHB14, MSH3, KIF13A, GCM1, TENM2, HARS1, PRR16, VIT, CFL2, LOC730101, PURA, H3C2, MUC7, LOC100506403, CCDC107, C5orf46, IL17B, RFX2, POC5, MYL9, ZNF470, TPM2, ELOA,
JPH2, MAGEB1, IER3, FOXG1, GPR135, ELOVL1, ACTC1, TPM4, MAGEB2, ERCC8, CCDC81, MFAP3, MARCHF1, CWC27, PTPN21, H4C5

Low expression (204):
FLJ37035, P2RY12, GTSE1-DT, KRT12, CSPP1, CLC, DEDD2, GAA, PIPOX, ZMYM2, RPS19, GPR52, UCP1, ACTMAP, LINC02210, MFHAS1, ASB2, TRAPPC6A, ANKRD19P, PDZD7, RAB37, RPL22, ASB17, ZNF552, HTR6,
GLOD5, GPR22, SLURP1, CYB5D2, MYOM3, ZMYND15, OR6B1, DISC1, INHBC, GPR15, FBRSL1, WBP2NL, RBM12B-AS1, LRPPRC, CHRNB4, PLA2G6, GUCA2A, CNOT11, EPCIP-AS1, LOC643923, SCRG1, SLC6A16, MS4A15, KDM6B, WDR33,
F13A1, LY6H, MPHOSPH8, ART4, ZBTB39, GAL3ST2, MLXIP, IL3RA, SPACA4, CSN2, PITPNC1, MRPL57, SLFNL1, TOP1MT, FCGR2B, HCN3, SLC7A10, THOC6, SEMA4B, RNF183, PUM2, LRRC8B, NEIL1, PABPC4, PAN3,
TTC19, CEP95, LOC400692, PYM1, CD226, LINC00309, SLTM, FAM99B, DBH, SMARCE1, KCNJ1, BCKDHA, CCDC27, GTF3C2, PPP1R16A, RAVER2, CALHM1, BCL2L11, FAM149A, TMEM94, REM1, ARIH1, NR2C1, GPR143, ENOSF1,
COX5B, NNAT, PYDC1, N4BP2L2, DEFB121, ITPKC, KRT76, SHISA7, KIAA1549, PRKAR1A, ABCA6, KICS2, VIPR2, FBXO11, DDIT4, SIGLEC17P, TLK2, SH3BP1, CALML3, C12orf76, LRTM3, CTC1, KCNJ3, MAS1, PTPN6,
AIFM3, CDK12, OTOF, EEIG1, ANAPC16, TRMT61B, BORCS7, COX7A2L, LINGO3, PCF11, LAMA3, GSDMC, SULT1C4, IMMT, HSD17B8, PHKA1, LOC100505710, ADAP1, CSHL1, ZBTB3, LYZL4, STN1, ADHFE1, DNAL4, LINC00161,
RESF1, LMO3, RPP38, AKNA, KIR3DL2, RNF103, BRD1, PLPPR1, CPSF6, SMIM19, YPEL1, ATP5F1B, MOGAT1, CLYBL, RPL23, HEXIM2, ZMYM5, ITPK1, LOC284023, CNOT1, CHD7, IQCF3, PHF21B, KCNC4, NHLRC3,
NDUFA10, TXLNG, CCDC97, LRG1, TTC12, SERPINA1, BRAP, TMEM225, UNC13A, CRTAC1, TRAV9-2, ITPRIPL1, MRPL15, UPK3B, SLC29A3, FLJ30679, FOXK2, LINC00112, LINC00589, HS3ST1, LONRF1, PNMA8B, ZNF587B, KLHDC7A, SMARCA5,
GOT2, NEURL4, COX6C, CST2
